# duodenal atresia

Organism: Homo sapiens
Source: Harmonizome dataset HPO Gene-Disease Associations
Set type: phenotype
Association: gene-phenotype associations by mapping disease genes to disease phenotypes
Measurement: association by data aggregation

A developmental defect resulting in complete obliteration of the duodenal lumen, that is, an abnormal closure of the duodenum. (Human Phenotype Ontology, HP_0002247)

Genes (7):
- CEP57 (centrosomal protein 57)
- CHD7 (chromodomain helicase DNA binding protein 7)
- FOXF1 (forkhead box F1)
- MYCN (MYCN proto-oncogene, bHLH transcription factor)
- RFX6 (regulatory factor X6)
- SALL1 (spalt like transcription factor 1)
- SEMA3E (semaphorin 3E)

Link: http://compbio.charite.de/hpoweb/showterm?id=HP:0002247
